Relations of Homo sapiens CNDP2 in curated interaction databases, through Pathway Commons

CNDP2 interacts with AGO2 (BioGRID) [PMID 35271311]; AGR2 (BioGRID) [PMID 30575818]; ANAPC2 (BioGRID) [PMID 34079125]; AR (BioGRID) [PMID 32814769]; ARCN1 (BioGRID) [PMID 35831314]; ARPC1A (BioGRID) [PMID 22939629]; ASS1 (BioGRID) [PMID 22863883]; ATP5F1A (BioGRID) [PMID 35831314]; BRD4 (BioGRID) [PMID 32416067]; C8orf34 (IntAct/BioGRID) [PMID 28514442, 33961781]; CAPN1 (BioGRID) [PMID 22863883]; CAPZA1 (BioGRID) [PMID 35831314]; CASP7 (BioGRID) [PMID 22863883]; CCDC6 (BioGRID) [PMID 35831314]; CCNF (BioGRID) [PMID 36114006]; CCT2 (BioGRID) [PMID 35831314]; CFTR (IntAct) [PMID 36012204]; CKB (BioGRID) [PMID 22863883]; CLTC (BioGRID) [PMID 35831314]; CNDP1 (IntAct/BioGRID/HPRD) [PMID 12473676, 26186194, 28514442, 33961781]; COPS5 (BioGRID) [PMID 31950832]; COPZ1 (BioGRID) [PMID 35831314]; CRK (IntAct/BioGRID) [PMID 25814554]; CSDE1 (BioGRID) [PMID 35831314]; CSE1L (BioGRID) [PMID 22863883, 35831314].
CNDP2 interacts with CUL4B (BioGRID) [PMID 35831314]; DAPP1 (IntAct/BioGRID) [PMID 25814554]; DDB1 (BioGRID) [PMID 35831314]; DDX6 (BioGRID) [PMID 35831314]; DLD (BioGRID) [PMID 22863883]; DNAJC7 (BioGRID) [PMID 33957083]; ECHS1 (BioGRID) [PMID 22863883]; EEF2 (BioGRID) [PMID 35831314]; EIF5A (BioGRID) [PMID 35831314]; ELAVL1 (BioGRID) [PMID 35831314]; EPB41L2 (BioGRID) [PMID 35831314]; EZH2 (BioGRID) [PMID 36517590]; FTO (BioGRID) [PMID 22863883]; G6PD (BioGRID) [PMID 22863883]; GAPDH (BioGRID) [PMID 35831314]; GAS2L2 (BioGRID) [PMID 33961781]; GBP2 (BioGRID) [PMID 22863883]; GDPGP1 (BioGRID) [PMID 26344197]; GEMIN5 (BioGRID) [PMID 35831314]; GINS2 (BioGRID) [PMID 22863883]; GLA (BioGRID) [PMID 22863883]; GNS (BioGRID) [PMID 22863883]; GSR (BioGRID) [PMID 22863883]; GSTO2 (BioGRID) [PMID 26344197]; HDGF (BioGRID) [PMID 35831314].
CNDP2 interacts with HNRNPA3 (BioGRID) [PMID 35831314]; HNRNPL (BioGRID) [PMID 28611215, 35831314]; HSPD1 (BioGRID) [PMID 35831314]; ILF3 (BioGRID) [PMID 35831314]; IPO5 (BioGRID) [PMID 35831314]; KRT18 (BioGRID) [PMID 35831314]; KYNU (BioGRID) [PMID 22863883]; LAGE3 (BioGRID) [PMID 33961781]; LCP1 (BioGRID) [PMID 26344197]; LDHA (BioGRID) [PMID 22863883]; LDHB (BioGRID) [PMID 22863883]; LMNA (BioGRID) [PMID 35831314]; LRRC36 (IntAct/BioGRID) [PMID 28514442, 33961781]; MAP2K4 (IntAct/BioGRID) [PMID 32707033]; MAPT (IntAct) [PMID 32812023, 35063084]; MAX (BIND) [PMID 12808131]; MOV10 (BioGRID) [PMID 22658674]; MVD (BioGRID) [PMID 22863883]; MYC (BIND) [PMID 12808131]; NANS (BioGRID) [PMID 22863883]; NDRG1 (IntAct/BioGRID/HPRD) [PMID 17220478]; NHERF1 (BioGRID) [PMID 22863883]; NHLRC2 (BioGRID) [PMID 30397336]; NMRAL1 (BioGRID) [PMID 26344197]; NPEPPS (BioGRID) [PMID 22863883].
CNDP2 interacts with NR2C2 (BioGRID) [PMID 30463901]; NSUN2 (IntAct/BioGRID) [PMID 28514442, 33961781]; NUCKS1 (BioGRID) [PMID 35831314]; NUMA1 (BioGRID) [PMID 35271311]; OGT (BioGRID) [PMID 32994395, 35831314]; P4HB (BioGRID) [PMID 35831314]; PABPC1 (BioGRID) [PMID 35831314]; PAPSS1 (BioGRID) [PMID 35831314]; PAWR (BioGRID) [PMID 35831314]; PCBP1 (BioGRID) [PMID 35831314]; PDIA3 (BioGRID) [PMID 22863883, 35831314]; PEPD (BioGRID) [PMID 22863883]; PLD6 (BioGRID) [PMID 35007762]; PLEKHA4 (BioGRID) [PMID 31091453]; PLOD1 (BioGRID) [PMID 35831314]; PPP4R3B (BioGRID) [PMID 22863883]; PRKN (BioGRID) [PMID 35256949, 35509820]; PSMA4 (BioGRID) [PMID 35831314]; PUDP (BioGRID) [PMID 26344197]; RAB1B (BioGRID) [PMID 35831314]; RAB25 (BioGRID) [PMID 37232246]; RAB4A (BioGRID) [PMID 37232246]; RAB8B (BioGRID) [PMID 33961781]; RAP1B (BioGRID) [PMID 35831314]; RPA1 (BioGRID) [PMID 35831314].
CNDP2 interacts with RPL23 (BioGRID) [PMID 22863883]; RPLP2 (BioGRID) [PMID 22863883]; RPS6KA1 (BioGRID) [PMID 22863883]; SCLY (BioGRID) [PMID 22863883]; SERPINH1 (BioGRID) [PMID 35831314]; SF3B2 (BioGRID) [PMID 35831314]; SHTN1 (BioGRID) [PMID 35831314]; SMAD4 (BioGRID) [PMID 31932471]; STAT3 (IntAct/BioGRID) [PMID 25814554]; STXBP2 (BioGRID) [PMID 35831314]; SYNCRIP (BioGRID) [PMID 35831314]; TAF1 (BIND) [PMID 12808131]; TCEAL4 (BioGRID) [PMID 35831314]; TGM2 (BioGRID) [PMID 22863883]; TIPARP (BioGRID) [PMID 35439318]; TPR (BioGRID) [PMID 35831314]; TRIM28 (BioGRID) [PMID 35831314]; TRIM67 (BioGRID) [PMID 36215168]; TRIP4 (BioGRID) [PMID 27684187]; UBFD1 (BioGRID) [PMID 22863883]; UBR7 (BioGRID) [PMID 35831314]; UPF1 (BioGRID) [PMID 35831314]; USP14 (BioGRID) [PMID 22863883]; VARS1 (BioGRID) [PMID 35831314]; VCP (BioGRID) [PMID 29540532].
CNDP2 interacts with VTA1 (BioGRID) [PMID 35831314]; WDR5 (BioGRID) [PMID 35831314]; XPO1 (BioGRID) [PMID 35831314]; ZDHHC17 (IntAct/BioGRID) [PMID 24705354]; ZRANB1 (BioGRID) [PMID 35944360].